Organism: Arabidopsis thaliana
Source: Gene Ontology annotations
Aspect: biological process
Evidence codes: IDA direct assay; IMP mutant phenotype; ISS sequence or structural similarity; TAS traceable author statement

Genes annotated directly (21):
- PAPP2C (phytochrome-associated protein phosphatase type 2C): acts upstream of or within, IDA PMID:18564962
- ABI2 (Protein phosphatase 2C family protein): acts upstream of or within, TAS PMID:9869399
- SSP5 (SCP1-like small phosphatase 5): acts upstream of or within, IDA PMID:20513350
- AT5G27930 (Protein phosphatase 2C family protein): acts upstream of or within, IMP PMID:28011693
- DSPTP1 (dual specificity protein phosphatase 1): acts upstream of or within, IDA PMID:14570888
- SSP4 (SCP1-like small phosphatase 4): acts upstream of or within, IDA PMID:20513350
- AT3G05640 (Protein phosphatase 2C family protein): acts upstream of or within, IDA PMID:28011693
- AT3G16800 (Protein phosphatase 2C family protein): acts upstream of or within, IMP PMID:28011693
- FYPP3 (flower-specific, phytochrome-associated protein phosphatase 3): acts upstream of or within, IDA PMID:29175650
- TOPP3 (type one serine/threonine protein phosphatase 3): acts upstream of or within, TAS PMID:7678768
- TOPP2 (type one serine/threonine protein phosphatase 2): acts upstream of or within, TAS PMID:7678768
- PP2C52 (Protein phosphatase 2C family protein): acts upstream of or within, IDA PMID:23058975
- SSP4b (SCP1-like small phosphatase 4b): acts upstream of or within, IDA PMID:20513350
- TOPP4 (type one serine/threonine protein phosphatase 4): acts upstream of or within, TAS PMID:7678768
- ATB BETA (Protein phosphatase 2A, regulatory subunit PR55): acts upstream of or within, ISS PMID:8756607
- WIN2 (HOPW1-1-interacting 2): acts upstream of or within, IDA PMID:18266921
- EYA (eyes absent-like protein): acts upstream of or within, TAS PMID:15641802
- PP2A-2 (protein phosphatase 2A-2): acts upstream of or within, IMP PMID:22642987
- PP2A-4 (protein phosphatase 2A-4): acts upstream of or within, TAS PMID:7948902
- ABI1 (Protein phosphatase 2C family protein): acts upstream of or within, TAS PMID:9869399
- PP2C74 (Protein phosphatase 2C family protein): acts upstream of or within, IDA PMID:22449965

Further genes annotated to more specific terms (3):
- PEN2
- AT3G09970 (Calcineurin-like metallo-phosphoesterase superfamily protein)
- PBCP (Protein phosphatase 2C family protein)

GO term: protein dephosphorylation
The process of removing one or more phosphoric residues from a protein.
Identifier: GO:0006470
Synonyms: protein amino acid dephosphorylation
Parent terms: is a dephosphorylation; is a protein modification process
Child terms with annotated genes: peptidyl-tyrosine dephosphorylation (2); peptidyl-threonine dephosphorylation (1)
